Set: TCP10L
Species: Homo sapiens
Database: Enrichr library BioPlex 2017
Set type: proteins that physically interact with the named protein or belong to its complex
Resource: http://bioplex.hms.harvard.edu/

Genes (35):
- BBLN (bublin coiled coil protein)
- BICD2 (BICD cargo adaptor 2)
- BTBD1 (BTB domain containing 1)
- CCDC6 (coiled-coil domain containing 6)
- CD2AP (CD2 associated protein)
- CENPF (centromere protein F)
- CHMP5 (charged multivesicular body protein 5)
- CLTCL1 (clathrin heavy chain like 1)
- CRYZL1 (crystallin zeta like 1)
- FBXO11 (F-box protein 11)
- FBXO28 (F-box protein 28)
- FERRY3 (FERRY endosomal RAB5 effector complex subunit 3)
- FYCO1 (FYVE and coiled-coil domain autophagy adaptor 1)
- GCC2 (GRIP and coiled-coil domain containing 2)
- GRIPAP1 (GRIP1 associated protein 1)
- HOMER1 (homer scaffold protein 1)
- HS1BP3 (HCLS1 binding protein 3)
- KIF20B (kinesin family member 20B)
- KIF2C (kinesin family member 2C)
- KLHL23 (kelch like family member 23)
- MAX (MYC associated transcriptional regulator X)
- MLLT10 (MLLT10 histone lysine methyltransferase DOT1L cofactor)
- NDE1 (nudE neurodevelopment protein 1)
- NIN (ninein)
- NUMA1 (nuclear mitotic apparatus protein 1)
- PCNT (pericentrin)
- PICK1 (protein interacting with PRKCA 1)
- PPP1R21 (protein phosphatase 1 regulatory subunit 21)
- RNF20 (ring finger protein 20)
- RNF40 (ring finger protein 40)
- SH3KBP1 (SH3 domain containing kinase binding protein 1)
- SNAPIN (SNAP associated protein)
- TBCK (TBC1 domain containing kinase)
- TCP10L2 (t-complex 10 like 2 (pseudogene))
- USP4 (ubiquitin specific peptidase 4)
